phf2
Homo sapiens, Harmonizome dataset GeneRIF Biological Term Annotations

PHD finger protein 2. This gene encodes a protein which contains a zinc finger-like PHD (plant homeodomain) finger, distinct from other classes of zinc finger motifs, and a hydrophobic and highly conserved domain. The PHD finger shows the typical Cys4-His-Cys3 arrangement. PHD finger genes are thought to belong to a diverse group of transcriptional regulators possibly affecting eukaryotic gene expression by influencing chromatin structure. [provided by RefSeq, Jul 2008] (NCBI Entrez Gene Database, 5253)

Set type: biological term
Association: gene-biological term associations from literature-supported statements describing functions of genes
Measurement: association by literature curation

Genes (8):
- PTCH1 (patched 1)
- PHF2 (PHD finger protein 2)
- PHF8 (PHD finger protein 8)
- XPA (XPA, DNA damage recognition and repair factor)
- FANCC (FA complementation group C)
- PKNOX2 (PBX/knotted 1 homeobox 2)
- SUV39H1 (SUV39H1 histone lysine methyltransferase)
- KDM5B (lysine demethylase 5B)
